Organism: Macaca mulatta
Source: Gene Ontology annotations
Aspect: molecular function
Evidence codes: IEA electronic annotation

Genes annotated directly (1):
- OSM (oncostatin M): enables, IEA

GO term: oncostatin-M receptor binding
Binding to an oncostatin-M receptor.
Identifier: GO:0005147
Parent terms: is a cytokine receptor binding
